Organism: Homo sapiens
Source: Enrichr library DisGeNET
Set type: genes associated with a disease
Resource: https://www.disgenet.org

Genes (13):
BCO2, BIRC6, COL19A1, IL18, KGD4, LILRB1, MEMO1, NLRC4, RAD17, RELN, SPAST, TMED3, XDH

Gene list: Interleukin 18 Measurement
